regulation of protein neddylation
Macaca mulatta, Gene Ontology annotations

Any process that modulates the frequency, rate or extent of protein neddylation.

Identifier: GO:2000434
Synonyms: regulation of RUB1-protein conjugation
Parent terms: is a regulation of protein modification by small protein conjugation or removal
Regulates: regulates protein neddylation
Child terms with annotated genes: negative regulation of protein neddylation (1); positive regulation of protein neddylation (4)
Aspect: biological process
Evidence codes: IEA electronic annotation

Genes annotated directly: involved in, IEA (5):
DCUN1D1, DCUN1D3, DCUN1D5, EPAS1, HIF1A

Further genes annotated to more specific terms (1):
- DCUN1D2 (defective in cullin neddylation 1 domain containing 2)
